Gene list: Prostate-sperm
Species: Homo sapiens
Database: Harmonizome dataset Tabula Sapiens Gene-Cell Associations
Description: sperm from prostate associated with CL_0000019 (Tabula Sapiens)
Set type: cell type
Association: gene-cell type associations by differential expression of gene across cell types
Measurement: gene expression by RNA-seq

Genes (100):
- METTL21C (methyltransferase 21C, AARS1 lysine)
- PRPS2 (phosphoribosyl pyrophosphate synthetase 2)
- GSTM3 (glutathione S-transferase mu 3)
- AKR1B1 (aldo-keto reductase family 1 member B)
- TPM1 (tropomyosin 1)
- ABCG2 (ATP binding cassette subfamily G member 2 (JR blood group))
- PEBP4 (phosphatidylethanolamine binding protein 4)
- FDX1 (ferredoxin 1)
- NEFH (neurofilament heavy chain)
- HBA2 (hemoglobin subunit alpha 2)
- CHEK1 (checkpoint kinase 1)
- ZG16B (zymogen granule protein 16B)
- PDE6A (phosphodiesterase 6A)
- KHK (ketohexokinase)
- EEF1A2 (eukaryotic translation elongation factor 1 alpha 2)
- AGMAT (agmatinase (putative))
- CSTB (cystatin B)
- TCAP (titin-cap)
- STAC2 (SH3 and cysteine rich domain 2)
- ENPP3 (ectonucleotide pyrophosphatase/phosphodiesterase 3)
- RASL10B (RAS like family 10 member B)
- GATM (glycine amidinotransferase)
- BAMBI (BMP and activin membrane bound inhibitor)
- CYP2E1 (cytochrome P450 family 2 subfamily E member 1)
- MMP15 (matrix metallopeptidase 15)
- SLC25A4 (solute carrier family 25 member 4)
- ANXA13 (annexin A13)
- NEBL (nebulette)
- FADS2 (fatty acid desaturase 2)
- CNFN (cornifelin)
- KIF26B (kinesin family member 26B)
- LAPTM4B (lysosomal protein transmembrane 4 beta)
- OBSCN (obscurin, cytoskeletal calmodulin and titin-interacting RhoGEF)
- CRYZ (crystallin zeta)
- AK4 (adenylate kinase 4)
- DOK4 (docking protein 4)
- CRYAB (crystallin alpha B)
- EMC10 (ER membrane protein complex subunit 10)
- TGM4 (transglutaminase 4)
- LPCAT1 (lysophosphatidylcholine acyltransferase 1)
- ISYNA1 (inositol-3-phosphate synthase 1)
- CLIC3 (CLIC family member 3)
- CMBL (carboxymethylenebutenolidase homolog)
- PKP2 (plakophilin 2)
- CRYL1 (crystallin lambda 1)
- FAM167A (family with sequence similarity 167 member A)
- S100P (S100 calcium binding protein P)
- PEG10 (paternally expressed 10)
- NKX3-1 (NK3 homeobox 1)
- SLC16A4 (solute carrier family 16 member 4)
- RND2 (Rho family GTPase 2)
- SNTA1 (syntrophin alpha 1)
- C1QB (complement C1q B chain)
- TESC (tescalcin)
- WNT5B (Wnt family member 5B)
- TMOD1 (tropomodulin 1)
- MSMB (microseminoprotein beta)
- PAX8 (paired box 8)
- FABP3 (fatty acid binding protein 3)
- ALDH4A1 (aldehyde dehydrogenase 4 family member A1)
- MDH1 (malate dehydrogenase 1)
- CYP4F8 (cytochrome P450 family 4 subfamily F member 8)
- SMIM24 (small integral membrane protein 24)
- DUSP4 (dual specificity phosphatase 4)
- SOX12 (SRY-box transcription factor 12)
- ECHDC3 (enoyl-CoA hydratase domain containing 3)
- FN1 (fibronectin 1)
- SPINK2 (serine peptidase inhibitor Kazal type 2)
- LRRC49 (leucine rich repeat containing 49)
- KRT13 (keratin 13)
- HOXB6 (homeobox B6)
- SC5D (sterol-C5-desaturase)
- MFSD2A (MFSD2 lysolipid transporter A, lysophospholipid)
- CA2 (carbonic anhydrase 2)
- MT1G (metallothionein 1G)
- NEURL2 (neuralized E3 ubiquitin protein ligase 2)
- HOGA1 (4-hydroxy-2-oxoglutarate aldolase 1)
- CDO1 (cysteine dioxygenase type 1)
- RAMP1 (receptor activity modifying protein 1)
- MMP1 (matrix metallopeptidase 1)
- SULT2A1 (sulfotransferase family 2A member 1)
- ALDH1A2 (aldehyde dehydrogenase 1 family member A2)
- PCDH7 (protocadherin 7)
- GATA2 (GATA binding protein 2)
- ZFR2 (zinc finger RNA binding protein 2)
- LAD1 (ladinin 1)
- DENND5B (DENN domain containing 5B)
- UGT2B7 (UDP glucuronosyltransferase family 2 member B7)
- HILPDA (hypoxia inducible lipid droplet associated)
- BDH2 (3-hydroxybutyrate dehydrogenase 2)
- NAT14 (N-acetyltransferase 14 (putative))
- PDLIM5 (PDZ and LIM domain 5)
- DNAJC12 (DnaJ heat shock protein family (Hsp40) member C12)
- SLC34A2 (solute carrier family 34 member 2)
- QPRT (quinolinate phosphoribosyltransferase)
- PPP1R16A (protein phosphatase 1 regulatory subunit 16A)
- FRMD3 (FERM domain containing 3)
- GDA (guanine deaminase)
- SHMT1 (serine hydroxymethyltransferase 1)
- SULT2B1 (sulfotransferase family 2B member 1)
